Organism: Homo sapiens
Source: miEAA, GO Annotations indirect mature

microRNAs (653):
hsa-miR-296-3p, hsa-miR-302a-3p, hsa-miR-125a-5p, hsa-miR-612, hsa-miR-4435, hsa-miR-22-3p, hsa-miR-506-5p, hsa-miR-520f-3p, hsa-miR-3065-5p, hsa-miR-382-3p, hsa-miR-654-5p, hsa-miR-3150a-5p, hsa-miR-6810-5p, hsa-miR-6788-5p, hsa-miR-6720-5p, hsa-miR-3945, hsa-miR-4257, hsa-miR-3200-5p, hsa-miR-8053, hsa-miR-181a-2-3p, hsa-miR-6515-3p, hsa-miR-497-5p, hsa-miR-4284, hsa-miR-3620-3p, hsa-miR-146a-3p,
hsa-miR-335-5p, hsa-miR-6719-3p, hsa-miR-4446-5p, hsa-miR-4747-5p, hsa-miR-127-5p, hsa-miR-548c-5p, hsa-miR-6894-5p, hsa-miR-4660, hsa-miR-3178, hsa-miR-525-5p, hsa-miR-4782-5p, hsa-miR-6785-5p, hsa-miR-7158-3p, hsa-miR-6857-5p, hsa-miR-6769a-5p, hsa-miR-1255a, hsa-miR-25-3p, hsa-miR-520h, hsa-miR-6503-5p, hsa-miR-92a-1-5p, hsa-miR-378a-5p, hsa-miR-411-3p, hsa-miR-5006-3p, hsa-miR-5696, hsa-miR-4783-3p,
hsa-miR-3924, hsa-miR-4640-5p, hsa-miR-106b-5p, hsa-let-7a-5p, hsa-miR-383-3p, hsa-miR-6781-3p, hsa-miR-3190-3p, hsa-miR-892c-3p, hsa-miR-6830-5p, hsa-miR-522-3p, hsa-miR-3910, hsa-miR-548w, hsa-miR-5011-5p, hsa-miR-7843-3p, hsa-miR-5189-5p, hsa-miR-6799-5p, hsa-miR-16-1-3p, hsa-miR-6821-3p, hsa-miR-597-3p, hsa-miR-615-3p, hsa-miR-1976, hsa-miR-6826-3p, hsa-miR-5699-3p, hsa-miR-3663-5p, hsa-miR-6818-3p,
hsa-miR-374b-3p, hsa-miR-1225-3p, hsa-miR-505-3p, hsa-miR-3121-3p, hsa-miR-6769b-5p, hsa-miR-4755-5p, hsa-miR-302b-5p, hsa-miR-6768-3p, hsa-miR-548ae-5p, hsa-miR-302e, hsa-miR-4295, hsa-miR-4796-3p, hsa-miR-6847-3p, hsa-miR-365a-5p, hsa-miR-374b-5p, hsa-miR-4731-5p, hsa-miR-3689c, hsa-miR-6849-3p, hsa-miR-8066, hsa-miR-4473, hsa-miR-134-5p, hsa-miR-3615, hsa-miR-503-5p, hsa-miR-5588-3p, hsa-miR-423-3p,
hsa-miR-616-5p, hsa-miR-8054, hsa-miR-4474-5p, hsa-miR-4696, hsa-miR-218-1-3p, hsa-miR-1224-3p, hsa-miR-6860, hsa-miR-101-5p, hsa-miR-1302, hsa-miR-3118, hsa-miR-320a-3p, hsa-miR-1304-3p, hsa-miR-593-5p, hsa-miR-504-3p, hsa-miR-6866-3p, hsa-miR-887-5p, hsa-miR-6784-3p, hsa-miR-5100, hsa-miR-193b-3p, hsa-miR-2116-3p, hsa-miR-3960, hsa-miR-7851-3p, hsa-miR-6809-5p, hsa-miR-1273h-5p, hsa-miR-6748-5p,
hsa-miR-450a-1-3p, hsa-miR-188-5p, hsa-miR-373-3p, hsa-miR-421, hsa-miR-1910-3p, hsa-miR-6516-5p, hsa-miR-29b-3p, hsa-miR-659-3p, hsa-miR-4470, hsa-miR-5092, hsa-miR-301a-3p, hsa-miR-7106-5p, hsa-miR-1184, hsa-miR-548d-5p, hsa-miR-3666, hsa-miR-6758-5p, hsa-miR-6844, hsa-miR-30a-5p, hsa-miR-195-5p, hsa-miR-4693-3p, hsa-let-7b-5p, hsa-miR-144-3p, hsa-miR-1286, hsa-miR-4774-3p, hsa-miR-34b-3p,
hsa-miR-142-5p, hsa-miR-1299, hsa-miR-16-5p, hsa-miR-4279, hsa-miR-767-5p, hsa-miR-4763-5p, hsa-miR-4683, hsa-miR-6745, hsa-miR-548bb-5p, hsa-miR-1297, hsa-miR-619-5p, hsa-miR-1322, hsa-miR-3173-3p, hsa-miR-365b-5p, hsa-miR-4676-3p, hsa-miR-4524b-5p, hsa-miR-7106-3p, hsa-miR-4480, hsa-miR-4433a-3p, hsa-miR-519c-3p, hsa-miR-559, hsa-miR-3164, hsa-miR-520g-3p, hsa-miR-3135a, hsa-miR-670-5p,
hsa-miR-7107-5p, hsa-miR-635, hsa-miR-2467-3p, hsa-miR-6825-5p, hsa-miR-520d-5p, hsa-miR-4272, hsa-miR-149-5p, hsa-miR-3156-5p, hsa-miR-1205, hsa-miR-4760-5p, hsa-miR-205-3p, hsa-miR-10b-5p, hsa-miR-125a-3p, hsa-miR-1277-5p, hsa-miR-4522, hsa-miR-526b-3p, hsa-miR-6851-5p, hsa-miR-4524a-3p, hsa-miR-6888-3p, hsa-miR-4722-5p, hsa-miR-4715-3p, hsa-miR-224-3p, hsa-miR-3187-5p, hsa-miR-5093, hsa-miR-379-3p,
hsa-miR-6511b-5p, hsa-miR-6894-3p, hsa-miR-17-3p, hsa-miR-4667-3p, hsa-miR-4287, hsa-miR-548am-5p, hsa-miR-548m, hsa-miR-508-5p, hsa-miR-6512-3p, hsa-miR-8071, hsa-miR-6895-3p, hsa-miR-520a-5p, hsa-miR-376a-3p, hsa-miR-6870-3p, hsa-miR-6890-3p, hsa-miR-302d-5p, hsa-miR-6509-3p, hsa-miR-6744-5p, hsa-miR-665, hsa-miR-6840-3p, hsa-miR-181a-5p, hsa-miR-3934-3p, hsa-miR-7160-5p, hsa-miR-3199, hsa-miR-4756-3p,
hsa-miR-3689b-5p, hsa-miR-4726-5p, hsa-miR-3150b-5p, hsa-miR-4479, hsa-miR-769-5p, hsa-miR-640, hsa-miR-1247-5p, hsa-miR-598-3p, hsa-miR-588, hsa-miR-4680-5p, hsa-miR-190a-3p, hsa-miR-6790-3p, hsa-miR-4253, hsa-miR-5001-3p, hsa-miR-4684-5p, hsa-miR-3529-5p, hsa-miR-3679-3p, hsa-miR-302b-3p, hsa-miR-4704-3p, hsa-miR-20a-5p, hsa-miR-8061, hsa-miR-3187-3p, hsa-miR-3150b-3p, hsa-miR-766-5p, hsa-miR-6128,
hsa-miR-6838-5p, hsa-miR-6758-3p, hsa-miR-7977, hsa-miR-548g-5p, hsa-miR-4709-5p, hsa-miR-4274, hsa-miR-196a-3p, hsa-miR-548l, hsa-miR-892c-5p, hsa-miR-125b-5p, hsa-miR-10a-5p, hsa-miR-1257, hsa-miR-340-5p, hsa-miR-183-5p, hsa-miR-93-5p, hsa-miR-6732-3p, hsa-miR-1285-3p, hsa-miR-7161-3p, hsa-miR-548ax, hsa-miR-372-3p, hsa-miR-3151-3p, hsa-miR-3934-5p, hsa-miR-4535, hsa-miR-20b-5p, hsa-miR-450a-2-3p,
hsa-miR-4769-3p, hsa-miR-5589-5p, hsa-miR-935, hsa-miR-4755-3p, hsa-miR-3654, hsa-miR-1251-3p, hsa-miR-548aq-5p, hsa-miR-92a-2-5p, hsa-miR-6759-3p, hsa-miR-4766-5p, hsa-miR-4632-5p, hsa-miR-1228-3p, hsa-miR-3120-5p, hsa-miR-520a-3p, hsa-miR-548f-5p, hsa-miR-548ar-5p, hsa-miR-6867-3p, hsa-miR-548s, hsa-miR-379-5p, hsa-miR-7151-3p, hsa-miR-1224-5p, hsa-miR-212-3p, hsa-miR-3613-3p, hsa-miR-4685-3p, hsa-miR-1206,
hsa-miR-3180-5p, hsa-miR-375-3p, hsa-miR-138-5p, hsa-miR-520d-3p, hsa-miR-3614-5p, hsa-miR-6814-5p, hsa-miR-1301-3p, hsa-miR-4477a, hsa-miR-3942-3p, hsa-miR-6891-5p, hsa-miR-20b-3p, hsa-miR-2114-5p, hsa-miR-3165, hsa-miR-338-3p, hsa-miR-6720-3p, hsa-miR-1245b-3p, hsa-miR-5690, hsa-miR-149-3p, hsa-miR-4468, hsa-miR-505-5p, hsa-miR-3158-5p, hsa-miR-132-3p, hsa-miR-519d-3p, hsa-miR-586, hsa-miR-4786-3p,
hsa-miR-766-3p, hsa-miR-3121-5p, hsa-miR-4432, hsa-miR-548j-5p, hsa-miR-6879-5p, hsa-miR-1273h-3p, hsa-miR-548ab, hsa-miR-4722-3p, hsa-miR-15a-5p, hsa-miR-877-3p, hsa-miR-548ak, hsa-miR-4694-3p, hsa-miR-1234-3p, hsa-miR-4293, hsa-miR-654-3p, hsa-miR-3190-5p, hsa-miR-3689a-3p, hsa-miR-6864-3p, hsa-miR-6883-5p, hsa-miR-31-5p, hsa-miR-6513-5p, hsa-miR-944, hsa-miR-1260b, hsa-miR-3926, hsa-miR-3913-3p,
hsa-miR-125b-1-3p, hsa-miR-6086, hsa-miR-3529-3p, hsa-miR-2682-3p, hsa-miR-3689a-5p, hsa-miR-625-5p, hsa-miR-4469, hsa-miR-3919, hsa-miR-3652, hsa-miR-548k, hsa-miR-376b-3p, hsa-miR-122-5p, hsa-miR-4728-5p, hsa-miR-371b-5p, hsa-miR-6839-5p, hsa-miR-6884-5p, hsa-miR-520c-3p, hsa-miR-2110, hsa-miR-6729-3p, hsa-miR-342-3p, hsa-miR-3689e, hsa-miR-548i, hsa-miR-6845-3p, hsa-miR-659-5p, hsa-miR-197-3p,
hsa-miR-24-3p, hsa-miR-98-5p, hsa-miR-4478, hsa-miR-6820-3p, hsa-miR-152-5p, hsa-miR-4732-3p, hsa-miR-939-5p, hsa-miR-873-5p, hsa-miR-5197-3p, hsa-miR-29a-5p, hsa-miR-30c-1-3p, hsa-miR-3150a-3p, hsa-miR-4646-5p, hsa-miR-3913-5p, hsa-miR-4483, hsa-miR-6511a-5p, hsa-miR-942-5p, hsa-miR-548aj-5p, hsa-miR-548ay-5p, hsa-miR-6865-3p, hsa-miR-6862-5p, hsa-miR-4527, hsa-miR-100-5p, hsa-miR-6499-3p, hsa-miR-324-3p,
hsa-miR-520e-3p, hsa-miR-3158-3p, hsa-miR-345-3p, hsa-miR-4771, hsa-miR-764, hsa-miR-6778-3p, hsa-miR-652-3p, hsa-miR-2278, hsa-miR-6134, hsa-miR-5590-3p, hsa-miR-5197-5p, hsa-miR-193a-5p, hsa-miR-6772-3p, hsa-miR-1298-5p, hsa-miR-548p, hsa-miR-6510-3p, hsa-let-7e-5p, hsa-miR-4450, hsa-miR-4465, hsa-miR-6747-3p, hsa-miR-490-3p, hsa-miR-2681-3p, hsa-miR-6771-5p, hsa-miR-4649-3p, hsa-miR-3664-5p,
hsa-miR-548t-5p, hsa-miR-4729, hsa-miR-548ad-5p, hsa-miR-8052, hsa-miR-1182, hsa-miR-4727-5p, hsa-miR-19b-3p, hsa-miR-6853-3p, hsa-miR-622, hsa-miR-5697, hsa-miR-548ao-5p, hsa-miR-8057, hsa-miR-6811-5p, hsa-miR-890, hsa-miR-6858-5p, hsa-miR-424-5p, hsa-miR-3616-3p, hsa-miR-6787-3p, hsa-miR-182-3p, hsa-miR-6817-5p, hsa-miR-516b-5p, hsa-miR-124-3p, hsa-miR-6779-5p, hsa-miR-103a-3p, hsa-miR-6500-3p,
hsa-miR-4519, hsa-miR-5004-3p, hsa-miR-548au-5p, hsa-miR-1343-5p, hsa-miR-130a-3p, hsa-miR-18a-3p, hsa-miR-4421, hsa-miR-512-3p, hsa-miR-489-3p, hsa-miR-548ah-5p, hsa-miR-204-3p, hsa-miR-6848-3p, hsa-miR-17-5p, hsa-miR-106a-3p, hsa-miR-323a-5p, hsa-miR-150-5p, hsa-miR-6774-5p, hsa-miR-6862-3p, hsa-miR-524-5p, hsa-miR-340-3p, hsa-miR-3179, hsa-miR-378j, hsa-miR-4533, hsa-miR-5196-5p, hsa-miR-4784,
hsa-miR-6789-3p, hsa-miR-3671, hsa-miR-4430, hsa-miR-6878-3p, hsa-miR-6883-3p, hsa-miR-875-3p, hsa-miR-6735-5p, hsa-miR-32-3p, hsa-miR-488-5p, hsa-miR-302c-3p, hsa-miR-4451, hsa-miR-484, hsa-miR-26b-5p, hsa-miR-4524a-5p, hsa-miR-6077, hsa-miR-371a-5p, hsa-miR-885-3p, hsa-miR-1827, hsa-miR-519a-3p, hsa-miR-548y, hsa-miR-106a-5p, hsa-miR-6746-5p, hsa-miR-23b-3p, hsa-miR-186-5p, hsa-miR-93-3p,
hsa-miR-92b-3p, hsa-miR-3122, hsa-miR-492, hsa-miR-3689f, hsa-miR-3692-3p, hsa-miR-6808-5p, hsa-miR-4428, hsa-miR-548a-5p, hsa-miR-6859-3p, hsa-miR-548an, hsa-miR-1233-3p, hsa-miR-5186, hsa-miR-578, hsa-miR-3175, hsa-miR-298, hsa-miR-4635, hsa-miR-624-5p, hsa-miR-519b-3p, hsa-miR-6513-3p, hsa-miR-203b-3p, hsa-miR-548b-5p, hsa-miR-3929, hsa-miR-3605-5p, hsa-miR-3609, hsa-miR-6504-3p,
hsa-miR-202-5p, hsa-miR-130b-3p, hsa-miR-3202, hsa-miR-8087, hsa-miR-6876-5p, hsa-miR-432-3p, hsa-miR-6756-5p, hsa-miR-301b-3p, hsa-miR-30c-2-3p, hsa-miR-30b-3p, hsa-miR-514b-5p, hsa-miR-526b-5p, hsa-miR-92a-3p, hsa-miR-6858-3p, hsa-miR-6843-3p, hsa-miR-15b-5p, hsa-miR-4793-3p, hsa-miR-363-5p, hsa-miR-548x-5p, hsa-miR-7-5p, hsa-miR-4484, hsa-miR-339-5p, hsa-miR-373-5p, hsa-miR-1185-5p, hsa-miR-5089-5p,
hsa-miR-1264, hsa-miR-3166, hsa-miR-4786-5p, hsa-miR-3915, hsa-miR-548ap-5p, hsa-miR-596, hsa-miR-4717-3p, hsa-miR-8072, hsa-miR-891a-3p, hsa-miR-548h-5p, hsa-miR-19a-3p, hsa-miR-454-3p, hsa-miR-548as-5p, hsa-miR-6880-5p, hsa-miR-6807-5p, hsa-miR-548c-3p, hsa-miR-876-3p, hsa-miR-2276-3p, hsa-miR-302d-3p, hsa-miR-548az-5p, hsa-miR-5706, hsa-miR-4795-5p, hsa-miR-26a-5p, hsa-miR-6763-5p, hsa-miR-6501-3p,
hsa-miR-3622a-3p, hsa-miR-6727-3p, hsa-miR-541-3p, hsa-miR-3689d, hsa-miR-4476, hsa-miR-5585-5p, hsa-miR-4521, hsa-miR-552-3p, hsa-miR-6893-5p, hsa-miR-520b-3p, hsa-miR-186-3p, hsa-miR-562, hsa-miR-6856-5p, hsa-miR-940, hsa-miR-3123, hsa-miR-6780a-5p, hsa-miR-2467-5p, hsa-miR-4687-3p, hsa-miR-646, hsa-miR-589-3p, hsa-miR-452-5p, hsa-miR-3622b-3p, hsa-miR-1-3p, hsa-miR-4485-5p, hsa-miR-5692a,
hsa-miR-455-3p, hsa-miR-4319, hsa-miR-1293, hsa-miR-1260a, hsa-miR-216a-5p, hsa-miR-3622b-5p, hsa-miR-485-5p, hsa-miR-6766-5p, hsa-miR-1255b-5p, hsa-miR-6861-3p, hsa-miR-4795-3p, hsa-miR-6506-5p, hsa-miR-328-3p, hsa-miR-182-5p, hsa-miR-372-5p, hsa-miR-3672, hsa-miR-6736-3p, hsa-miR-2115-3p, hsa-miR-7843-5p, hsa-miR-4701-5p, hsa-miR-451b, hsa-miR-548av-5p, hsa-miR-3649, hsa-miR-607, hsa-miR-3192-3p,
hsa-miR-593-3p, hsa-miR-4436b-3p, hsa-miR-6888-5p, hsa-miR-150-3p, hsa-miR-4298, hsa-miR-6827-3p, hsa-miR-634, hsa-miR-548o-5p, hsa-miR-4650-3p, hsa-miR-3679-5p, hsa-miR-545-3p, hsa-miR-7703, hsa-miR-380-3p, hsa-miR-377-5p, hsa-miR-3135b, hsa-miR-6131, hsa-miR-3163, hsa-miR-4762-3p, hsa-miR-3920, hsa-miR-6845-5p, hsa-miR-137-3p, hsa-miR-6762-5p, hsa-miR-4689, hsa-miR-3689b-3p, hsa-miR-184,
hsa-miR-1470, hsa-miR-513c-5p, hsa-miR-7847-3p

microRNA set: ribosomal large subunit biogenesis (GO:0042273)
